copper ion export
Saccharomyces cerevisiae S288C, Gene Ontology annotations

The directed movement of copper ions out of a cell or organelle.

Identifier: GO:0060003
Synonyms: copper export
Parent terms: is a copper ion transmembrane transport
Aspect: biological process
Evidence codes: IMP mutant phenotype

Genes annotated directly (2):
- CCC2 (Cu(2+)-transporting P-type ATPase CCC2): involved in, IMP PMID:7708696
- QDR2 (cation transporter): involved in, IMP PMID:23106982
